# PMC11037416__F3

Organism: Homo sapiens
Source: Harmonizome dataset PFOCR Pathway Figure Associations 2024
Set type: pathway
Association: protein-pathway associations extracted from figures in published literature
Measurement: association by literature curation

Non‐apoptotic regulated cell death mediates reprogramming of the tumour immune microenvironment by macrophages (Pathway Figure Optical Character Recognition, )

Genes (10):
- SIRPA (signal regulatory protein alpha)
- CXCL10 (C-X-C motif chemokine ligand 10)
- CCL2 (C-C motif chemokine ligand 2)
- TLR2 (toll like receptor 2)
- TLR4 (toll like receptor 4)
- MTOR (mechanistic target of rapamycin kinase)
- CD47 (CD47 molecule)
- CD4 (CD4 molecule)
- CCR2 (C-C motif chemokine receptor 2)
- NLRP3 (NLR family pyrin domain containing 3)

Study: PMC11037416
Link: https://pfocr.wikipathways.org/figures/PMC11037416__F3.html
